CNDP1
Homo sapiens, miEAA, miRTarBase mature

microRNAs (48):
hsa-miR-122-5p hsa-miR-1270 hsa-miR-1281 hsa-miR-129-5p hsa-miR-1304-3p hsa-miR-1343-3p hsa-miR-139-3p hsa-miR-143-5p hsa-miR-181b-2-3p hsa-miR-181b-3p hsa-miR-1976 hsa-miR-23a-5p hsa-miR-23b-5p hsa-miR-3135b hsa-miR-335-5p hsa-miR-3622b-5p hsa-miR-3652 hsa-miR-3664-5p hsa-miR-4279 hsa-miR-4294 hsa-miR-4420 hsa-miR-4430 hsa-miR-4485-5p hsa-miR-4531 hsa-miR-4639-3p
hsa-miR-4722-3p hsa-miR-4772-3p hsa-miR-498-5p hsa-miR-504-3p hsa-miR-5693 hsa-miR-5698 hsa-miR-6084 hsa-miR-620 hsa-miR-6499-3p hsa-miR-653-3p hsa-miR-660-3p hsa-miR-6727-3p hsa-miR-6742-3p hsa-miR-6747-3p hsa-miR-6783-3p hsa-miR-6791-3p hsa-miR-6794-3p hsa-miR-6829-3p hsa-miR-6852-5p hsa-miR-718 hsa-miR-7850-5p hsa-miR-891b hsa-miR-939-3p
